microRNA set: SBDS
Species: Homo sapiens
Database: miEAA, NPInter mature

microRNAs (66):
- hsa-miR-103a-2-5p
- hsa-miR-107
- hsa-miR-1208
- hsa-miR-1244
- hsa-miR-126-3p
- hsa-miR-1260a
- hsa-miR-1260b
- hsa-miR-1271-5p
- hsa-miR-1293
- hsa-miR-140-3p
- hsa-miR-141-3p
- hsa-miR-15a-3p
- hsa-miR-15b-3p
- hsa-miR-16-1-3p
- hsa-miR-181d-5p
- hsa-miR-182-3p
- hsa-miR-183-3p
- hsa-miR-188-3p
- hsa-miR-191-3p
- hsa-miR-1912-3p
- hsa-miR-195-3p
- hsa-miR-2053
- hsa-miR-2115-3p
- hsa-miR-2355-5p
- hsa-miR-29b-1-5p
- hsa-miR-29b-2-5p
- hsa-miR-300
- hsa-miR-302b-3p
- hsa-miR-302c-3p
- hsa-miR-302d-3p
- hsa-miR-30a-3p
- hsa-miR-30b-3p
- hsa-miR-30c-1-3p
- hsa-miR-30d-3p
- hsa-miR-30e-3p
- hsa-miR-3163
- hsa-miR-323a-3p
- hsa-miR-335-3p
- hsa-miR-33b-3p
- hsa-miR-340-3p
- hsa-miR-361-3p
- hsa-miR-371a-3p
- hsa-miR-374a-3p
- hsa-miR-374b-3p
- hsa-miR-381-3p
- hsa-miR-424-3p
- hsa-miR-4273
- hsa-miR-4330
- hsa-miR-485-3p
- hsa-miR-488-3p
- hsa-miR-494-3p
- hsa-miR-497-3p
- hsa-miR-548d-3p
- hsa-miR-548m
- hsa-miR-561-3p
- hsa-miR-590-3p
- hsa-miR-607
- hsa-miR-651-5p
- hsa-miR-655-3p
- hsa-miR-656-3p
- hsa-miR-759
- hsa-miR-873-5p
- hsa-miR-876-3p
- hsa-miR-885-3p
- hsa-miR-889-3p
- hsa-miR-96-3p
